# CYP2W1

Organism: Homo sapiens
Source: miEAA, miRTarBase mature

microRNAs (55):
- hsa-miR-1233-5p
- hsa-miR-1273h-5p
- hsa-miR-134-3p
- hsa-miR-149-3p
- hsa-miR-185-5p
- hsa-miR-197-3p
- hsa-miR-30b-3p
- hsa-miR-3147
- hsa-miR-3150b-3p
- hsa-miR-3151-5p
- hsa-miR-342-5p
- hsa-miR-3689a-3p
- hsa-miR-3689b-3p
- hsa-miR-3689c
- hsa-miR-411-5p
- hsa-miR-4306
- hsa-miR-4425
- hsa-miR-4447
- hsa-miR-4472
- hsa-miR-4524a-3p
- hsa-miR-4524b-3p
- hsa-miR-4644
- hsa-miR-4651
- hsa-miR-4664-5p
- hsa-miR-4716-5p
- hsa-miR-4728-5p
- hsa-miR-4751
- hsa-miR-4781-3p
- hsa-miR-4784
- hsa-miR-491-5p
- hsa-miR-608
- hsa-miR-6721-5p
- hsa-miR-6737-5p
- hsa-miR-6742-5p
- hsa-miR-6747-5p
- hsa-miR-6756-5p
- hsa-miR-6758-5p
- hsa-miR-6766-5p
- hsa-miR-6778-5p
- hsa-miR-6779-5p
- hsa-miR-6780a-5p
- hsa-miR-6785-5p
- hsa-miR-6796-5p
- hsa-miR-6799-5p
- hsa-miR-6804-5p
- hsa-miR-6812-5p
- hsa-miR-6819-5p
- hsa-miR-6823-5p
- hsa-miR-6832-5p
- hsa-miR-6856-5p
- hsa-miR-6883-5p
- hsa-miR-7106-5p
- hsa-miR-711
- hsa-miR-7154-3p
- hsa-miR-765
